Organism: Rattus norvegicus
Source: Rat Genome Database disease ontology annotations
Evidence codes: IEP expression pattern; ISO sequence orthology

Genes annotated directly (72):
- Actb (actin, beta): ISO from ClinVar PMID:25741868
- Ahr (aryl hydrocarbon receptor): ISO from CTD PMID:8692887
- Aire (autoimmune regulator): ISO from ClinVar PMID:25741868
- Ank1 (ankyrin 1): ISO from ClinVar PMID:25741868
- Ankrd11 (ankyrin repeat domain 11): ISO from ClinVar PMID:25741868
- Ankrd17 (ankyrin repeat domain 17): ISO from ClinVar PMID:25741868
- Apc (APC regulator of WNT signaling pathway): ISO from CTD PMID:27725143
- Apoe (apolipoprotein E): ISO from CTD PMID:11095479
- App (amyloid beta precursor protein): ISO from CTD PMID:27117003
- Arid1a (AT-rich interaction domain 1A): ISO from ClinVar PMID:25168959
- Atp8b1 (ATPase phospholipid transporting 8B1): ISO from ClinVar PMID:25741868
- Bdkrb1 (bradykinin receptor B1): ISO from CTD PMID:20096676
- Card11 (caspase recruitment domain family, member 11): ISO from ClinVar PMID:23027925
- Cbl (Cbl proto-oncogene): ISO from ClinVar PMID:19387008
- Cd36 (CD36 molecule): ISO from ClinVar PMID:16493488
- Cd3g (CD3 gamma subunit of T-cell receptor complex): ISO from ClinVar PMID:28492532
- Cdc42 (cell division cycle 42): ISO from ClinVar PMID:25741868
- Clcn7 (Cl-/H+ antiporter 7): ISO from ClinVar PMID:25741868
- Col2a1 (collagen type II alpha 1 chain): ISO from ClinVar PMID:25741868
- Ctla4 (cytotoxic T-lymphocyte-associated protein 4): ISO from ClinVar PMID:27102614 | treatment, ISO PMID:10676886
- Ctnnb1 (catenin beta 1): ISO from ClinVar PMID:25741868
- Cybb (cytochrome b-245 beta chain): ISO from ClinVar PMID:25741868
- Cyp1a2 (cytochrome P450, family 1, subfamily a, polypeptide 2): ISO from CTD PMID:10445756
- Dnase2 (deoxyribonuclease 2, lysosomal): ISO from CTD PMID:20974942
- Eif2ak1 (eukaryotic translation initiation factor 2 alpha kinase 1): ISO from CTD PMID:25411909
- Esr2 (estrogen receptor 2): ISO PMID:12740446
- Fas (Fas cell surface death receptor): ISO from ClinVar PMID:18948840; ISO from CTD PMID:21880982
- Flt3 (Fms related receptor tyrosine kinase 3): ISO from CTD PMID:27725143
- G6pc1 (glucose-6-phosphatase catalytic subunit 1): ISO from ClinVar PMID:25741868
- G6pd (glucose-6-phosphate dehydrogenase): ISO from ClinVar PMID:12187030
- Gata2 (GATA binding protein 2): ISO from ClinVar PMID:25741868
- Gls (glutaminase): ISO from ClinVar PMID:25741868
- Gne (glucosamine (UDP-N-acetyl)-2-epimerase/N-acetylmannosamine kinase): ISO from ClinVar PMID:25741868
- Hbb-b1 (hemoglobin, beta adult major chain): ISO PMID:10870887; ISO from CTD PMID:29255069
- Hk1 (hexokinase 1): ISO from ClinVar PMID:25741868
- Htra2 (HtrA serine peptidase 2): ISO PMID:22976834
- Ikzf1 (IKAROS family zinc finger 1): ISO from ClinVar PMID:25741868
- Il10 (interleukin 10): ISO PMID:19060266
- Il6st (interleukin 6 cytokine family signal transducer): ISO PMID:12219085
- Kras (KRAS proto-oncogene, GTPase): ISO from CTD PMID:27725143
- Lig1 (DNA ligase 1): ISO from ClinVar PMID:1581963
- Lrba (LPS responsive beige-like anchor protein): ISO from ClinVar PMID:22608502
- Mapt (microtubule-associated protein tau): ISO from CTD PMID:27117003
- Mecom (MDS1 and EVI1 complex locus): ISO from CTD PMID:27725143
- Nbeal2 (neurobeachin-like 2): ISO from ClinVar PMID:21765411
- Nfe2l2 (NFE2 like bZIP transcription factor 2): ISO from CTD PMID:29255069
- Nfkb1 (nuclear factor kappa B subunit 1): ISO from ClinVar PMID:25741868
- Nhej1 (nonhomologous end-joining factor 1): ISO from ClinVar PMID:28492532
- Nlrc4 (NLR family, CARD domain containing 4): ISO from ClinVar PMID:25741868
- Nod2 (nucleotide-binding oligomerization domain containing 2): susceptibility, ISO PMID:20646002
- Notch1 (notch receptor 1): ISO from ClinVar PMID:16025100; ISO from CTD PMID:25585350
- Npc1 (NPC intracellular cholesterol transporter 1): ISO from ClinVar PMID:10521290
- Nras (NRAS proto-oncogene, GTPase): ISO from CTD PMID:27725143
- Nsd2 (nuclear receptor binding SET domain protein 2): ISO from ClinVar PMID:23823660
- Ocln (occludin): ISO from CTD PMID:17015055
- Pdgfa (platelet derived growth factor subunit A): ISO from ClinVar PMID:25741868
- Pepd (peptidase D): ISO from CTD PMID:16470701
- Pkhd1 (PKHD1 ciliary IPT domain containing fibrocystin/polyductin): ISO from ClinVar PMID:25741868
- Psen1 (presenilin 1): ISO from CTD PMID:27117003
- Rhog (ras homolog family member G): ISO from ClinVar PMID:9614181
- Sacs (sacsin molecular chaperone): ISO from ClinVar PMID:18465152
- Sbds (Sbds, ribosome maturation factor): ISO from ClinVar PMID:12496757
- Slc4a1 (solute carrier family 4 member 1 (Diego blood group)): ISO from ClinVar PMID:10745622
- Smc1a (structural maintenance of chromosomes 1A): ISO from ClinVar PMID:25741868
- Smpd1 (sphingomyelin phosphodiesterase 1): ISO from ClinVar PMID:12369017
- Spta1 (spectrin, alpha, erythrocytic 1): ISO from ClinVar PMID:25741868
- Stat5b (signal transducer and activator of transcription 5B): ISO from CTD PMID:29200404
- Tcirg1 (T-cell immune regulator 1, ATPase H+ transporting V0 subunit A3): ISO from ClinVar PMID:25741868
- Tmem67 (transmembrane protein 67): ISO from ClinVar PMID:19574260
- Tnfrsf13b (TNF receptor superfamily member 13B): ISO from ClinVar PMID:16007086
- Tyms (thymidylate synthetase): IEP PMID:11554613
- Vwf (von Willebrand factor): ISO from ClinVar PMID:25741868

Genes annotated directly: ISO from ClinVar (11):
Kmt2d, Dkc1, Cacna1c, Vps16, Cebpa, Pkd1, Hydin, Atp6ap1, Diaph1, Pls1, Gba1

Further genes annotated to more specific terms (8):
Alpk1, Ace, Oas1a, Mthfr, Spin4, Itgb3, Serpine1, Slc2a1

Disease: Splenomegaly
Enlargement of the spleen.
Identifier: DOID:9002720
Synonyms: Enlarged Spleen
Parent terms: is a Hypertrophy
Child terms with annotated genes: immunodeficiency 100 (1); Stomatin-Deficient Cryohydrocytosis with Mental Retardation, Seizures, Cataracts, and Massive Hepatosplenomegaly (1); Banti's Syndrome (4); Retinal Dystrophy, Optic Nerve Edema, Splenomegaly, Anhidrosis, and Migraine Headache Syndrome (1); Lui-Jee-Baron syndrome (1)
